Organism: Homo sapiens
Source: Probes & Drugs

Targets (4):
- MEN1 (menin 1): biochemical pActivity 4.95
- RORC (RAR related orphan receptor C): biochemical pActivity 4.65
- KMT2A (lysine methyltransferase 2A): biochemical pActivity 4.95
- FFP: biochemical pActivity 4.6

Compound: PD229019
